GO term: phosphoserine residue binding
Species: Saccharomyces cerevisiae S288C
Database: Gene Ontology annotations
Description: Binding to a phosphorylated serine residue within a protein.
Identifier: GO:0050815
Parent terms: is a protein phosphorylated amino acid binding
Child terms with annotated genes: RNA polymerase II C-terminal domain phosphoserine binding (6)
Aspect: molecular function
Evidence codes: IDA direct assay; IEA electronic annotation; IMP mutant phenotype

Genes annotated directly (3):
- BMH1 (14-3-3 family protein BMH1): enables, IMP PMID:9822578; IEA
- BMH2 (14-3-3 family protein BMH2): enables, IMP PMID:9822578; IEA
- CDC4 (SCF ubiquitin ligase complex subunit CDC4): enables, IDA (has input ECO1) PMID:23314252

Further genes annotated to more specific terms (6):
CDC73 CTR9 LEO1 PAF1 RTF1 RTT103
